# IOLOPRIDE

Organism: Homo sapiens
Source: Probes & Drugs

Targets (4):
- DRD1 (dopamine receptor D1): biochemical pActivity 6.92
- DRD2 (dopamine receptor D2): biochemical pActivity 9.2; cellular pActivity 8.38
- DRD3 (dopamine receptor D3): cellular pActivity 8.38
- DRD4 (dopamine receptor D4): cellular pActivity 6.24
